Organism: Mus musculus
Source: DrugCentral

Targets (4):
- Htr1b (5-hydroxytryptamine (serotonin) receptor 1B): antagonist; pKi 8.3; gpcr
- Htr3a (5-hydroxytryptamine (serotonin) receptor 3A): pKi 6.6; ion channel
- Htr3b (5-hydroxytryptamine (serotonin) receptor 3B): pKi 6.6; ion channel
- Htr7 (5-hydroxytryptamine (serotonin) receptor 7): antagonist; pKi 7; gpcr

Compound: mianserin
